Organism: Rattus norvegicus
Source: Gene Ontology annotations
Aspect: biological process
Evidence codes: IDA direct assay; IEP expression pattern; IMP mutant phenotype; ISO sequence orthology

Genes annotated directly (8):
- Grm5 (glutamate metabotropic receptor 5): involved in, IDA PMID:21319882
- Tacr1 (tachykinin receptor 1): involved in, IMP PMID:17324063
- Tacr2 (tachykinin receptor 2): involved in, IMP PMID:17324063
- Drd1 (dopamine receptor D1): acts upstream of or within, ISO | involved in, IMP PMID:15245880
- Pde8b (phosphodiesterase 8B): acts upstream of or within, ISO
- Aldh1a7 (aldehyde dehydrogenase family 1, subfamily A7): involved in, IEP PMID:15720406
- Agt (angiotensinogen): involved in, IDA PMID:15245880
- Cartpt (CART prepropeptide): involved in, IDA PMID:23025832; IMP PMID:32826981

GO term: operant conditioning
Learning to anticipate future events on the basis of past experience with the consequences of one's own behavior.
Identifier: GO:0035106
Synonyms: instrumental conditioning
Parent terms: is a learning
